NONMMUG018391
Mus musculus, miEAA, NPInter mature

microRNAs (17):
- mmu-miR-141-3p
- mmu-miR-154-5p
- mmu-miR-185-5p
- mmu-miR-200a-3p
- mmu-miR-204-5p
- mmu-miR-211-5p
- mmu-miR-24-3p
- mmu-miR-3473a
- mmu-miR-6349
- mmu-miR-6369
- mmu-miR-6370
- mmu-miR-665-3p
- mmu-miR-7220-3p
- mmu-miR-7239-3p
- mmu-miR-760-3p
- mmu-miR-7670-3p
- mmu-miR-882
